# Energy Metabolism

Organism: Homo sapiens
Source: miEAA, miRPathDB WikiPathways mature

microRNAs (39):
- hsa-miR-135b-5p
- hsa-miR-96-5p
- hsa-miR-135a-5p
- hsa-miR-205-5p
- hsa-miR-19a-3p
- hsa-miR-376a-5p
- hsa-miR-532-3p
- hsa-miR-7844-5p
- hsa-miR-3692-3p
- hsa-miR-126-3p
- hsa-miR-27a-3p
- hsa-miR-3914
- hsa-miR-578
- hsa-miR-223-3p
- hsa-miR-30a-5p
- hsa-miR-9-3p
- hsa-miR-30c-5p
- hsa-miR-15a-5p
- hsa-miR-22-3p
- hsa-miR-34a-5p
- hsa-miR-548e-5p
- hsa-miR-30a-3p
- hsa-miR-485-3p
- hsa-miR-4704-5p
- hsa-miR-181a-2-3p
- hsa-miR-5696
- hsa-miR-4715-3p
- hsa-miR-3064-3p
- hsa-miR-499a-3p
- hsa-miR-21-5p
- hsa-miR-200a-3p
- hsa-miR-9-5p
- hsa-miR-200c-3p
- hsa-miR-155-5p
- hsa-miR-3690
- hsa-miR-182-5p
- hsa-miR-26a-5p
- hsa-miR-141-3p
- hsa-miR-574-3p
